Organism: Homo sapiens
Source: miEAA, NPInter precursor

microRNAs (2):
- hsa-mir-6838
- hsa-mir-107

microRNA set: PPFIBP2
